TRIM9
Homo sapiens, miEAA, NPInter mature

microRNAs (72):
- hsa-miR-371a-3p
- hsa-miR-4324
- hsa-miR-3118
- hsa-miR-18a-3p
- hsa-miR-548i
- hsa-miR-627-5p
- hsa-miR-452-3p
- hsa-miR-548h-5p
- hsa-miR-583
- hsa-miR-432-3p
- hsa-miR-548j-5p
- hsa-miR-3125
- hsa-miR-125b-1-3p
- hsa-miR-4279
- hsa-miR-4319
- hsa-miR-4251
- hsa-miR-1290
- hsa-miR-30a-3p
- hsa-miR-548b-3p
- hsa-miR-3137
- hsa-miR-30e-3p
- hsa-miR-548n
- hsa-miR-548c-3p
- hsa-miR-374b-3p
- hsa-miR-922
- hsa-miR-1183
- hsa-miR-224-3p
- hsa-miR-1275
- hsa-miR-4302
- hsa-miR-211-5p
- hsa-miR-637
- hsa-miR-1224-3p
- hsa-miR-204-5p
- hsa-miR-580-3p
- hsa-miR-3163
- hsa-miR-186-3p
- hsa-miR-3133
- hsa-miR-205-3p
- hsa-miR-548o-3p
- hsa-miR-499a-3p
- hsa-miR-1286
- hsa-miR-188-3p
- hsa-miR-1323
- hsa-miR-512-3p
- hsa-miR-1265
- hsa-miR-33a-3p
- hsa-miR-548w
- hsa-miR-335-3p
- hsa-miR-548a-5p
- hsa-miR-759
- hsa-miR-129-2-3p
- hsa-miR-1246
- hsa-miR-670-3p
- hsa-miR-548d-3p
- hsa-miR-624-3p
- hsa-miR-214-3p
- hsa-miR-3134
- hsa-miR-4269
- hsa-miR-1200
- hsa-miR-559
- hsa-miR-142-3p
- hsa-miR-125a-3p
- hsa-miR-30b-3p
- hsa-miR-625-3p
- hsa-miR-1257
- hsa-miR-4271
- hsa-miR-340-3p
- hsa-miR-30c-1-3p
- hsa-miR-761
- hsa-miR-30d-3p
- hsa-miR-192-3p
- hsa-miR-18b-3p
